GO term: relaxation of cardiac muscle
Species: Mus musculus
Database: Gene Ontology annotations
Description: The process in which the extent of cardiac muscle contraction is reduced.
Identifier: GO:0055119
Parent terms: is a relaxation of muscle
Aspect: biological process
Evidence codes: IEA electronic annotation; IMP mutant phenotype; ISO sequence orthology; ISS sequence or structural similarity

Genes annotated directly (9):
- Atp1b1 (ATPase, Na+/K+ transporting, beta 1 polypeptide): involved in, IMP PMID:19683723
- Atp2a2 (ATPase, Ca++ transporting, cardiac muscle, slow twitch 2): involved in, ISO
- Camk2d (calcium/calmodulin-dependent protein kinase II, delta): involved in, ISO; ISS (occurs in cardiac ventricle) PMID:12676814
- Gsn (gelsolin): involved in, IMP PMID:30568254
- Kcnj2 (potassium inwardly-rectifying channel, subfamily J, member 2): involved in, IEA; ISO
- P2rx4 (purinergic receptor P2X, ligand-gated ion channel 4): involved in, ISO
- Pde5a (phosphodiesterase 5A, cGMP-specific): involved in, IMP PMID:19127022
- Pik3ca (phosphatidylinositol-4,5-bisphosphate 3-kinase catalytic subunit alpha): involved in, IMP PMID:30568254
- Rgs2 (regulator of G-protein signaling 2): involved in, IMP PMID:19127022
